Organism: Bos taurus
Source: Gene Ontology annotations
Aspect: molecular function
Evidence codes: IEA electronic annotation

Genes annotated directly: enables, IEA (63):
- A0A3Q1LUL4
- A0ABI0NJY2
- A0ABI0NKS0
- A0ABI0NPC8
- A0ABI0NQ27
- A0ABI0NQA7
- A0ABI0NQX3
- A0ABI0NRL8
- A0ABI0NT54
- A0ABI0NTA3
- A0ABI0NTM1
- A0ABI0NWT2
- A0ABI0NX61
- A0ABI0NXN0
- A0ABI0NYK2
- A0ABI0P0A9
- A0ABI0P106
- A0ABI0P295
- A0ABI0P3D9
- A0ABI0P4F8
- A0ABI0P5Q2
- A0ABI0P6T5
- ACACA (acetyl-CoA carboxylase alpha)
- ACACB (acetyl-CoA carboxylase beta)
- BIRC6 (baculoviral IAP repeat containing 6)
- CDC34 (cell division cycle 34, ubiqiutin conjugating enzyme)
- DARS2 (aspartyl-tRNA synthetase 2, mitochondrial)
- GATB (glutamyl-tRNA amidotransferase subunit B)
- GSS (glutathione synthetase)
- LIG4
- MCCC2 (methylcrotonyl-CoA carboxylase subunit 2)
- MDM2 (MDM2 proto-oncogene)
- PCCB (propionyl-CoA carboxylase subunit beta)
- TARS3 (threonyl-tRNA synthetase 3)
- TTL
- TTLL10
- TTLL11
- TTLL12
- TTLL2
- TTLL3
- TTLL4
- TTLL5
- TTLL6
- TTLL7
- TTLL8
- UBE2A (ubiquitin conjugating enzyme E2 A)
- UBE2D1 (ubiquitin conjugating enzyme E2 D1)
- UBE2D3 (ubiquitin conjugating enzyme E2 D3)
- UBE2D4 (ubiquitin conjugating enzyme E2 D4)
- UBE2E1 (ubiquitin conjugating enzyme E2 E1)
- UBE2E2 (ubiquitin conjugating enzyme E2 E2)
- UBE2E3 (ubiquitin conjugating enzyme E2 E3)
- UBE2G1 (ubiquitin conjugating enzyme E2 G1)
- UBE2I (ubiquitin conjugating enzyme E2 I)
- UBE2J1 (ubiquitin conjugating enzyme E2 J1)
- UBE2J2 (ubiquitin conjugating enzyme E2 J2)
- UBE2O (ubiquitin conjugating enzyme E2 O)
- UBE2Q1 (ubiquitin conjugating enzyme E2 Q1)
- UBE2QL1 (ubiquitin conjugating enzyme E2 QL1)
- UBE2R2 (ubiquitin conjugating enzyme E2 R2)
- UBE2U (ubiquitin conjugating enzyme E2 U)
- UBE2W (ubiquitin conjugating enzyme E2 W)
- UBE2Z (ubiquitin conjugating enzyme E2 Z)

Further genes annotated to more specific terms (138):
- A0A3Q1M403
- A0A3Q1M7G3
- A0ABI0NSW7
- AACS (acetoacetyl-CoA synthetase)
- AARS1 (alanyl-tRNA synthetase 1)
- AARS2 (alanyl-tRNA synthetase 2, mitochondrial)
- AARSD1 (alanyl-tRNA synthetase domain containing 1)
- ACSBG1 (acyl-CoA synthetase bubblegum family member 1)
- ACSBG2 (acyl-CoA synthetase bubblegum family member 2)
- ACSF2 (acyl-CoA synthetase family member 2)
- ACSF3 (acyl-CoA synthetase family member 3)
- ACSL1 (acyl-CoA synthetase long chain family member 1)
- ACSL3 (acyl-CoA synthetase long chain family member 3)
- ACSL4 (acyl-CoA synthetase long chain family member 4)
- ACSL5 (acyl-CoA synthetase long chain family member 5)
- ACSL6 (acyl-CoA synthetase long chain family member 6)
- ACSM1 (acyl-CoA synthetase medium chain family member 1)
- ACSM2B (acyl-CoA synthetase medium-chain family member 2B)
- ACSM3 (acyl-CoA synthetase medium chain family member 3)
- ACSM4 (acyl-CoA synthetase medium chain family member 4)
- ACSM5 (acyl-CoA synthetase medium chain family member 5)
- ACSS1 (acyl-CoA synthetase short chain family member 1)
- ACSS2 (acyl-CoA synthetase short chain family member 2)
- ACSS3 (acyl-CoA synthetase short chain family member 3)
- ADSS1 (adenylosuccinate synthase 1)
- ADSS2 (adenylosuccinate synthase 2)
- ASNS (asparagine synthetase (glutamine-hydrolyzing))
- ASS1 (argininosuccinate synthase 1)
- ATG7 (autophagy related 7)
- ATP5F1A (ATP synthase F1 subunit alpha)
- ATP5F1B (ATP synthase F1 subunit beta)
- ATP5F1C (ATP synthase F1 subunit gamma)
- ATP5F1D (ATP synthase F1 subunit delta)
- ATP5F1E (ATP synthase F1 subunit epsilon)
- ATP5ME (ATP synthase membrane subunit e)
- ATP5MF (ATP synthase membrane subunit f)
- ATP5MG (ATP synthase membrane subunit g)
- ATP5PB (ATP synthase peripheral stalk-membrane subunit b)
- ATP5PD (ATP synthase peripheral stalk subunit d)
- ATP5PO (ATP synthase peripheral stalk subunit OSCP)
- ATP6 (ATP synthase F0 subunit 6)
- ATP8 (ATP synthase F0 subunit 8)
- CAD (carbamoyl-phosphate synthetase 2, aspartate transcarbamylase, and dihydroorotase)
- CARNS1 (carnosine synthase 1)
- CARS1 (cysteinyl-tRNA synthetase 1)
- CARS2 (cysteinyl-tRNA synthetase 2, mitochondrial)
- CPS1 (carbamoyl-phosphate synthase 1)
- CTPS1 (CTP synthase 1)
- CTPS2 (CTP synthase 2)
- DALRD3 (DALR anticodon binding domain containing 3)
- DARS1 (aspartyl-tRNA synthetase 1)
- DPH6 (diphthamine biosynthesis 6)
- EARS2 (glutamyl-tRNA synthetase 2, mitochondrial)
- EPRS1 (glutamyl-prolyl-tRNA synthetase 1)
- FARS2 (phenylalanyl-tRNA synthetase 2, mitochondrial)
- FARSA (phenylalanyl-tRNA synthetase subunit alpha)
- FARSB (phenylalanyl-tRNA synthetase subunit beta)
- FPGS (folylpolyglutamate synthase)
- GARS1 (glycyl-tRNA synthetase 1)
- GART (phosphoribosylglycinamide formyltransferase, phosphoribosylglycinamide synthetase, phosphoribosylaminoimidazole synthetase)
- GATC (glutamyl-tRNA amidotransferase subunit C)
- GCLC
- GCLM
- GHDC (GH3 domain containing)
- GLUL
- GMPS (guanine monophosphate synthase)
- HARS1 (histidyl-tRNA synthetase 1)
- HARS2 (histidyl-tRNA synthetase 2, mitochondrial)
- HLCS (holocarboxylase synthetase)
- IARS1 (isoleucyl-tRNA synthetase 1)
- IARS2 (isoleucyl-tRNA synthetase 2, mitochondrial)
- KARS1 (lysyl-tRNA synthetase 1)
- LARS1 (leucyl-tRNA synthetase 1)
- LARS2 (leucyl-tRNA synthetase 2, mitochondrial)
- LGSN (lengsin, lens protein with glutamine synthetase domain)
- LIG1
- LIG3
- LOC132343201 (ATP synthase subunit f, mitochondrial)
- LOC132345003 (ATP synthase subunit epsilon, mitochondrial-like)
- LOC132345191 (ATP synthase subunit e, mitochondrial-like)
- LOC788745 (ATP synthase F(0) complex subunit B1, mitochondrial-like)
- LRRC47 (leucine rich repeat containing 47)
- MARS1 (methionyl-tRNA synthetase 1)
- MARS2 (methionyl-tRNA synthetase 2, mitochondrial)
- MCCC1 (methylcrotonyl-CoA carboxylase subunit 1)
- MOCS3 (molybdenum cofactor synthesis 3)
- MTHFD1 (methylenetetrahydrofolate dehydrogenase, cyclohydrolase and formyltetrahydrofolate synthetase 1)
- MTHFD1L (methylenetetrahydrofolate dehydrogenase (NADP+ dependent) 1 like)
- MTHFS (methenyltetrahydrofolate synthetase)
- NADSYN1 (NAD synthetase 1)
- NAE1 (NEDD8 activating enzyme E1 subunit 1)
- NAPRT (nicotinate phosphoribosyltransferase)
- NARS1 (asparaginyl-tRNA synthetase 1)
- PAICS (phosphoribosylaminoimidazole carboxylase and phosphoribosylaminoimidazolesuccinocarboxamide synthase)
- PARS2 (prolyl-tRNA synthetase 2, mitochondrial)
- PC (pyruvate carboxylase)
- PCCA (propionyl-CoA carboxylase subunit alpha)
- PFAS (phosphoribosylformylglycinamidine synthase)
- PPCS (phosphopantothenoylcysteine synthetase)
- QARS1 (glutaminyl-tRNA synthetase 1)
- QRSL1 (glutaminyl-tRNA amidotransferase subunit QRSL1)
- RARS1 (arginyl-tRNA synthetase 1)
- RARS2 (arginyl-tRNA synthetase 2, mitochondrial)
- RIMKLA (ribosomal modification protein rimK like family member A)
- RIMKLB (ribosomal modification protein rimK like family member B)
- RLIG1
- RTCA (RNA 3'-terminal phosphate cyclase)
- RTCB
- SAE1 (SUMO1 activating enzyme subunit 1)
- SARS1 (seryl-tRNA synthetase 1)
- SARS2 (seryl-tRNA synthetase 2, mitochondrial)
- SLC27A1 (solute carrier family 27 member 1)
- SLC27A2 (solute carrier family 27 member 2)
- SLC27A3 (solute carrier family 27 member 3)
- SLC27A4 (solute carrier family 27 member 4)
- SLC27A5 (solute carrier family 27 member 5)
- SLC27A6 (solute carrier family 27 member 6)
- SUCLA2
- SUCLG1
- SUCLG2
- TARS1 (threonyl-tRNA synthetase 1)
- TARS2 (threonyl-tRNA synthetase 2, mitochondrial)
- TPGS1 (tubulin polyglutamylase complex subunit 1)
- TSLIG1
- TTLL1 (TTL family tubulin polyglutamylase complex subunit L1)
- TTLL9
- UBA1 (ubiquitin like modifier activating enzyme 1)
- UBA2 (ubiquitin like modifier activating enzyme 2)
- UBA3 (ubiquitin like modifier activating enzyme 3)
- UBA5 (ubiquitin like modifier activating enzyme 5)
- UBA6 (ubiquitin like modifier activating enzyme 6)
- UBA7 (ubiquitin like modifier activating enzyme 7)
- VARS1 (valyl-tRNA synthetase 1)
- VARS2 (valyl-tRNA synthetase 2, mitochondrial)
- WARS1 (tryptophanyl-tRNA synthetase 1)
- WARS2 (tryptophanyl tRNA synthetase 2, mitochondrial)
- YARS1 (tyrosyl-tRNA synthetase 1)
- YARS2 (tyrosyl-tRNA synthetase 2)

GO term: ligase activity
Catalysis of the joining of two molecules, or two groups within a single molecule, using the energy from the hydrolysis of ATP, a similar triphosphate, or a pH gradient.
Identifier: GO:0016874
Synonyms: synthetase activity
Parent terms: is a catalytic activity
Child terms with annotated genes: ligase activity, forming carbon-oxygen bonds (40); ligase activity, forming carbon-sulfur bonds (38); ligase activity, forming carbon-nitrogen bonds (46); ligase activity, forming carbon-carbon bonds (7); ligase activity, forming phosphoric ester bonds (9); proton-transporting ATP synthase activity, rotational mechanism (18)
